Organism: Homo sapiens
Source: Enrichr library lncHUB lncRNA Co-Expression
Set type: genes whose expression correlates most with the named gene across public RNA-seq samples
Resource: https://amp.pharm.mssm.edu/lnchub/

Genes (100):
AMPD2, BEX1, BSCL2, C1QL2, CDH22, CDK5R2, CELF3, CFAP20, CFAP61, CHGA, CHGB, CHRFAM7A, CHRNA3, CHRNA5, CHRNA7, CHRNB4, CLSTN3, CPLX2, CRH, CYB561, DBH, DDC, DNAJB8, DRD2, DRD5,
DRGX, DUSP26, DYNC1I1, EML5, FAIM2, FAM163A, FAM163B, GADL1, GALR1, GDF10, GDPD5, GFRA2, HAND2, HCN1, HNRNPUL2-BSCL2, HTATSF1, INA, INSM1, INSM2, KCNJ5, MAB21L1, MARCHF11, MYH15, NEUROD4, NLRP1,
NOTO, PARM1, PCBP3, PDZD8, PENK, PHOX2A, PHOX2B, PLCXD3, PRLHR, PROKR1, PTPRN, PTPRN2, QDPR, RAB3C, RAMP1, RGS4, RIMBP2, RIMS3, RSPO2, RXFP3, SCG2, SCG5, SEZ6L2, SGIP1, SHF,
SLC10A4, SLC18A1, SLC18A2, SLC24A2, SLC35D3, SLC6A2, SLC7A14, SLIT3, SORCS1, ST8SIA2, ST8SIA3, STAC, SYP, SYT4, SYT5, TAFA3, TBX20, TCEAL6, TCEAL7, TH, TLX2, TMEM179, TMEM35A, TRPC7, TTC8

Set: DNAJB8-AS1
